# RIGR

Organism: Caenorhabditis elegans
Source: WormBase anatomy annotations

Ring interneuron

Genes expressed here (30):
- acc-2 (Acetylcholine-gated chloride channel subunit acc-2): WBPaper00049020; WBPaper00060815
- C15C8.4 (Alpha-2-macroglobulin RAP C-terminal domain-containing protein): WBPaper00060815 | uncertain, WBPaper00044287
- che-7 (Innexin): WBPaper00034741
- ckr-1 (G-protein coupled receptors family 1 profile domain-containing protein): WBPaper00062141
- eat-4 (Major facilitator superfamily (MFS) profile domain-containing protein;putative vesicular glutamate transporter eat-4): WBPaper00044482; WBPaper00060815
- egl-3 (Neuroendocrine convertase 2): WBPaper00004977
- egl-43 (Zinc finger protein egl-43): WBPaper00003422
- flp-1 (SQPNFLRF-amide): WBPaper00024197
- flp-18 (SVPGVLRF-amide 3): WBPaper00006174; WBPaper00024197; WBPaper00060815; 1 more
- glr-1 (Glutamate receptor 1): WBPaper00002309; WBPaper00060815
- glr-2 (Glutamate receptor 2): WBPaper00004567; WBPaper00024385; WBPaper00060815
- ilys-4 (lysozyme): uncertain, WBPaper00049981
- lim-6 (LIM/homeobox protein lim-6): WBPaper00003509; WBPaper00060123
- lin-12 (lin-12/Notch intracellular domain): WBPaper00026650
- lin-41 (Protein lin-41): WBPaper00061922
- mbr-1 (Mblk-1-related factor 1): uncertain, WBPaper00026753
- nhr-83 (pseudo): WBPaper00003754
- npr-1 (Neuropeptide receptor npr-1): WBPaper00005512; WBPaper00033058; WBPaper00050713
- odr-2 (Homolog of Odr-2 (Two);Protein quiver;Protein sleepless): WBPaper00004498
- pag-3 (Zinc finger protein GFI1 homolog pag-3): WBPaper00005229
- plr-1 (putative E3 ubiquitin-protein ligase plr-1): uncertain, WBPaper00044679
- rab-6.1 (Ras-related protein rab-6.1): WBPaper00049258
- sra-11 (Serpentine receptor class alpha-11): WBPaper00024232
- sre-4 (Serpentine Receptor, class E (Epsilon)): WBPaper00053510
- syg-1 (Ig-like domain-containing protein;Synaptogenesis protein syg-1): WBPaper00033047
- tba-9 (Tubulin alpha chain): WBPaper00036195
- top-1 (DNA topoisomerase 1): WBPaper00040927
- twk-3 (Potassium channel domain-containing protein): WBPaper00004644
- wrk-1 (Ig-like domain-containing protein): WBPaper00033047
- zag-1 (Zinc finger E-box-binding homeobox protein zag-1): WBPaper00055360; WBPaper00060123

Genes expressed here: WBPaper00060123 (18):
- ceh-100 (Homeobox domain-containing protein)
- ceh-16 (Homeobox protein engrailed-like ceh-16)
- ceh-20 (Homeobox protein ceh-20)
- ceh-21 (Homeobox protein ceh-21)
- ceh-30 (Homeobox protein ceh-30)
- ceh-38 (Homeobox protein ceh-38;One cut domain family member)
- ceh-39 (Homeobox protein ceh-39)
- ceh-41 (Homeobox domain-containing protein)
- ceh-44 (Homeobox protein cut-like ceh-44)
- ceh-48 (One cut domain family member)
- ceh-58 (Homeobox domain-containing protein)
- ceh-74 (Homeobox domain-containing protein)
- ceh-82 (Homeobox domain-containing protein)
- ceh-88 (Homeobox domain-containing protein)
- ceh-89 (Homeodomain-only protein)
- nsy-7 (Transcription factor nsy-7)
- unc-62 (Homeobox protein unc-62)
- zfh-2 (Zinc Finger and Homeobox;Zinc finger homeobox protein 4;Zinc finger protein)

Genes expressed here: WBPaper00060815 (5):
- acr-2 (Acetylcholine receptor subunit beta-type acr-2)
- acr-5 (Acetylcholine receptor subunit alpha-type acr-5)
- ocr-2 (Ion transport domain-containing protein)
- oig-1 (Immunoglobulin domain-containing protein oig-1)
- osm-9 (Ion transport domain-containing protein)

Identifier: WBbt:0003930
Parent terms: is a retrovesicular ganglion neuron; is a RIG
